GO term: formation of translation preinitiation complex
Species: Nakaseomyces glabratus CBS 138
Database: Gene Ontology annotations
Description: The joining of the small ribosomal subunit, ternary complex, and mRNA.
Identifier: GO:0001731
Synonyms: formation of translation pre-initiation complex; translation preinitiation complex assembly
Parent terms: is a protein-RNA complex assembly; part of cytoplasmic translational initiation
Aspect: biological process
Evidence codes: IEA electronic annotation

Genes annotated directly (1):
- CAGL0B01837g: acts upstream of or within, IEA
